Compound: α3IA
Species: Homo sapiens
Database: DGIdb

Targets (4):
- GABRA1 (gamma-aminobutyric acid type A receptor subunit alpha1): modulator; GuideToPharmacology
- GABRA2 (gamma-aminobutyric acid type A receptor subunit alpha2): modulator; GuideToPharmacology
- GABRA3 (gamma-aminobutyric acid type A receptor subunit alpha3): modulator; GuideToPharmacology
- GABRA5 (gamma-aminobutyric acid type A receptor subunit alpha5): modulator; GuideToPharmacology
